Organism: Canis lupus familiaris
Source: Gene Ontology annotations
Aspect: molecular function
Evidence codes: IBA biological aspect of ancestor; IEA electronic annotation

Genes annotated directly (2):
- NSMAF (neutral sphingomyelinase activation associated factor): enables, IBA
- STX4 (syntaxin 4): enables, IEA

GO term: sphingomyelin phosphodiesterase activator activity
Binds to and increases the activity of the enzyme sphingomyelin phosphodiesterase.
Identifier: GO:0016230
Synonyms: neutral sphingomyelinase activator
Parent terms: is a lipase activator activity
